Organism: Homo sapiens
Source: miEAA, NPInter mature

microRNAs (58):
hsa-miR-548c-3p, hsa-miR-34c-3p, hsa-miR-4282, hsa-miR-379-3p, hsa-miR-1-3p, hsa-miR-302b-3p, hsa-miR-337-3p, hsa-miR-567, hsa-miR-610, hsa-miR-18a-3p, hsa-miR-545-3p, hsa-miR-32-3p, hsa-miR-223-3p, hsa-miR-1537-3p, hsa-miR-495-3p, hsa-miR-935, hsa-miR-10a-3p, hsa-miR-221-3p, hsa-miR-4276, hsa-miR-1244, hsa-miR-4300, hsa-miR-616-3p, hsa-miR-549a-3p, hsa-miR-30a-3p, hsa-miR-613,
hsa-miR-920, hsa-miR-30c-1-3p, hsa-miR-377-3p, hsa-miR-302c-3p, hsa-miR-3171, hsa-miR-1228-3p, hsa-miR-297, hsa-miR-380-3p, hsa-miR-206, hsa-miR-216b-5p, hsa-miR-2054, hsa-miR-30b-3p, hsa-miR-2117, hsa-miR-216a-3p, hsa-miR-146a-3p, hsa-miR-543, hsa-miR-3134, hsa-miR-1236-3p, hsa-miR-181d-5p, hsa-miR-452-3p, hsa-miR-30d-3p, hsa-miR-372-3p, hsa-miR-1265, hsa-miR-649, hsa-miR-548g-3p,
hsa-miR-145-3p, hsa-miR-628-3p, hsa-miR-330-3p, hsa-miR-22-3p, hsa-miR-373-3p, hsa-miR-29a-3p, hsa-miR-302d-3p, hsa-miR-30e-3p

microRNA set: LARP4
